Organism: Homo sapiens
Source: Rat Genome Database disease ontology annotations
Evidence codes: IAGP association of genotype and phenotype

Genes annotated directly (1):
- ALDH18A1 (aldehyde dehydrogenase 18 family member A1): IAGP from ClinVar PMID:11092761; IAGP from ClinVar PMID:16199547; IAGP from ClinVar PMID:17576681; 10 more

Further genes annotated to more specific terms (1):
- PYCR1 (pyrroline-5-carboxylate reductase 1)

Disease: autosomal recessive cutis laxa type III
A cutis laxa characterized by a progeria-like appearance, ophthalmologic abnormalities, large and late-closing fontanel, joint hyperlaxity, athetoid movements, hyperreflexia, growth retardation, intellectual deficit, developmental delay, corneal clouding, and cataract.
Identifier: DOID:0070143
Synonyms: corneal clouding, cutis laxa, mental retardation; cutis laxa, corneal clouding, and mental retardation; cutis laxa-corneal clouding-intellectual disability syndrome; De Barsy Moens Diercks syndrome; De Barsy syndrome; progeroid syndrome of De Barsy
Parent terms: is a intellectual disability; is a syndrome; is a Autosomal Recessive Cutis Laxa; is a Corneal Opacity
Child terms with annotated genes: autosomal recessive cutis laxa type IIIA (1); autosomal recessive cutis laxa type IIIB (1)
